interleukin-15-mediated signaling pathway
Homo sapiens, miEAA, miRPathDB GO Biological process mature

microRNAs (5):
hsa-miR-29b-1-5p hsa-miR-141-3p hsa-miR-6834-5p hsa-miR-223-3p hsa-miR-200a-3p
